# neurite morphology variant WBPhenotype:0001398

Organism: Caenorhabditis elegans
Source: WormEnrichr library Phenotypes WormBase 2018
Set type: genes associated with a phenotype

Genes (13):
cam-1, daf-16, daf-2, DL2.1, DL2.2, dnj-14, glit-1, hsf-1, mec-1, mnm-7, R13H8.3, R13H8.5, ttx-7
